Relations of Homo sapiens TMEM42 in curated interaction databases, through Pathway Commons

TMEM42 interacts with AQP3 (IntAct/BioGRID) [PMID 32296183]; AQP6 (IntAct/BioGRID) [PMID 32296183]; BDKRB1 (IntAct/BioGRID) [PMID 28298427]; CD79A (IntAct/BioGRID) [PMID 32296183]; DTX2 (IntAct/BioGRID) [PMID 32296183]; EBP (IntAct/BioGRID) [PMID 32296183]; EDA (IntAct/BioGRID) [PMID 32296183]; ELOVL4 (IntAct/BioGRID) [PMID 32296183]; ERGIC3 (IntAct/BioGRID) [PMID 32296183]; FAM174A (IntAct/BioGRID) [PMID 32296183]; FAM209A (IntAct/BioGRID) [PMID 32296183]; GET1 (IntAct/BioGRID) [PMID 32296183]; GJA8 (IntAct/BioGRID) [PMID 32296183]; GOLM2 (BioGRID) [PMID 32296183]; GPR152 (IntAct/BioGRID) [PMID 32296183]; GPX8 (IntAct/BioGRID) [PMID 32296183]; HSD17B11 (IntAct/BioGRID) [PMID 32296183]; HSD17B13 (IntAct/BioGRID) [PMID 32296183]; LEPROTL1 (IntAct/BioGRID) [PMID 32296183]; LHFPL5 (IntAct/BioGRID) [PMID 32296183]; LMNA (BioGRID) [PMID 24623722]; MFF (IntAct/BioGRID) [PMID 32296183]; MGAT5B (BioGRID) [PMID 32296183]; MMD (IntAct/BioGRID) [PMID 32296183]; MMGT1 (IntAct/BioGRID) [PMID 32296183].
TMEM42 interacts with MRM1 (IntAct/BioGRID) [PMID 32296183]; MTIF3 (IntAct/BioGRID) [PMID 32296183]; NEMP1 (IntAct/BioGRID) [PMID 32296183]; PROP1 (IntAct/BioGRID) [PMID 32296183]; PSCA (BioGRID) [PMID 32296183]; RABAC1 (IntAct/BioGRID) [PMID 32296183]; RBPMS (IntAct/BioGRID) [PMID 32296183]; REEP1 (IntAct/BioGRID) [PMID 32296183]; REEP2 (IntAct/BioGRID) [PMID 32296183]; RETREG3 (IntAct/BioGRID) [PMID 32296183]; RHBDD1 (IntAct/BioGRID) [PMID 32296183]; SAR1A (IntAct/BioGRID) [PMID 32296183]; SCN3B (IntAct/BioGRID) [PMID 32296183]; SEC11C (IntAct/BioGRID) [PMID 32296183]; SERINC2 (BioGRID) [PMID 32296183]; SHISAL1 (IntAct/BioGRID) [PMID 32296183]; SLC18A1 (IntAct/BioGRID) [PMID 32296183]; SLC34A2 (IntAct/BioGRID) [PMID 32296183]; SMIM14 (IntAct/BioGRID) [PMID 32296183]; SVOPL (IntAct/BioGRID) [PMID 32296183]; TLX3 (IntAct/BioGRID) [PMID 32296183]; TM4SF19 (IntAct/BioGRID) [PMID 32296183]; TMEM147 (IntAct/BioGRID) [PMID 32296183]; TMEM14B (IntAct/BioGRID) [PMID 32296183]; TMEM237 (IntAct/BioGRID) [PMID 32296183].
TMEM42 interacts with TMEM35A (IntAct/BioGRID) [PMID 32296183]; TMEM74 (IntAct/BioGRID) [PMID 32296183]; VENTX (IntAct/BioGRID) [PMID 32296183]; ZDHHC15 (IntAct/BioGRID) [PMID 32296183].